Organism: Homo sapiens
Source: DisGeNET, curated associations
Class: Mental or Behavioral Dysfunction

Associated genes (133):
- SLC2A1 (solute carrier family 2 member 1): score 0.44; GENOMICS_ENGLAND; 1 papers
- SPTBN2 (spectrin beta, non-erythrocytic 2): score 0.44; GENOMICS_ENGLAND; 1 papers
- COL4A1 (collagen type IV alpha 1 chain): score 0.42; GENOMICS_ENGLAND; 1 papers
- GNB1 (G protein subunit beta 1): score 0.42; GENOMICS_ENGLAND; 1 papers
- IGF1R (insulin like growth factor 1 receptor): score 0.42; GENOMICS_ENGLAND; 1 papers
- STAG2 (STAG2 cohesin complex component): score 0.42; GENOMICS_ENGLAND; 1 papers
- SZT2 (SZT2 subunit of KICSTOR complex): score 0.42; GENOMICS_ENGLAND; 1 papers
- ATN1 (atrophin 1): score 0.41; GENOMICS_ENGLAND; 1 papers
- PPP2CA (protein phosphatase 2 catalytic subunit alpha): score 0.41; GENOMICS_ENGLAND; 1 papers
- RAC1 (Rac family small GTPase 1): score 0.41; GENOMICS_ENGLAND; 1 papers
- SMARCC2 (SWI/SNF related BAF chromatin remodeling complex subunit C2): score 0.41; GENOMICS_ENGLAND; 1 papers
- SOX4 (SRY-box transcription factor 4): score 0.41; GENOMICS_ENGLAND; 1 papers
- TCF20 (transcription factor 20): score 0.41; GENOMICS_ENGLAND; 1 papers
- KDM5C (lysine demethylase 5C): score 0.41; GENOMICS_ENGLAND; 2 papers
- APC2 (APC regulator of Wnt signaling pathway 2): score 0.41; GENOMICS_ENGLAND; 1 papers
- KDM1A (lysine demethylase 1A): score 0.41; GENOMICS_ENGLAND; 1 papers
- ACTL6B (actin like 6B): score 0.41; GENOMICS_ENGLAND; 1 papers
- KMT2E (lysine methyltransferase 2E (inactive)): score 0.41; GENOMICS_ENGLAND; 1 papers
- ZMIZ1 (zinc finger MIZ-type containing 1): score 0.41; GENOMICS_ENGLAND; 2 papers
- TRAF7 (TNF receptor associated factor 7): score 0.41; GENOMICS_ENGLAND; 1 papers
- ABAT (4-aminobutyrate aminotransferase): score 0.40; GENOMICS_ENGLAND; 1 papers
- BMP4 (bone morphogenetic protein 4): score 0.40; GENOMICS_ENGLAND; 0 papers
- CACNA1B (calcium voltage-gated channel subunit alpha1 B): score 0.40; GENOMICS_ENGLAND; 2 papers
- CHD3 (chromodomain helicase DNA binding protein 3): score 0.40; GENOMICS_ENGLAND; 1 papers
- DDC (dopa decarboxylase): score 0.40; GENOMICS_ENGLAND; 1 papers
- DHPS (deoxyhypusine synthase): score 0.40; GENOMICS_ENGLAND; 1 papers
- DIAPH1 (diaphanous related formin 1): score 0.40; GENOMICS_ENGLAND; 1 papers
- STT3A (STT3 oligosaccharyltransferase complex catalytic subunit A): score 0.40; GENOMICS_ENGLAND; 1 papers
- KARS1 (lysyl-tRNA synthetase 1): score 0.40; GENOMICS_ENGLAND; 2 papers
- RARS1 (arginyl-tRNA synthetase 1): score 0.40; GENOMICS_ENGLAND; 1 papers
- TAF1 (TATA-box binding protein associated factor 1): score 0.40; GENOMICS_ENGLAND; 1 papers
- UBTF (upstream binding transcription factor): score 0.40; GENOMICS_ENGLAND; 1 papers
- ZNF142 (zinc finger protein 142): score 0.40; GENOMICS_ENGLAND; 1 papers
- PCGF2 (polycomb group ring finger 2): score 0.40; GENOMICS_ENGLAND; 1 papers
- TRRAP (transformation/transcription domain associated protein): score 0.40; GENOMICS_ENGLAND; 2 papers
- DEGS1 (delta 4-desaturase, sphingolipid 1): score 0.40; GENOMICS_ENGLAND; 1 papers
- SLC25A12 (solute carrier family 25 member 12): score 0.40; GENOMICS_ENGLAND; 1 papers
- GPAA1 (glycosylphosphatidylinositol anchor attachment 1): score 0.40; GENOMICS_ENGLAND; 1 papers
- BRSK2 (BR serine/threonine kinase 2): score 0.40; GENOMICS_ENGLAND; 1 papers
- PIGQ (phosphatidylinositol glycan anchor biosynthesis class Q): score 0.40; GENOMICS_ENGLAND; 1 papers
- CACNA2D2 (calcium voltage-gated channel auxiliary subunit alpha2delta 2): score 0.40; GENOMICS_ENGLAND; 1 papers
- FRMPD4 (FERM and PDZ domain containing 4): score 0.40; GENOMICS_ENGLAND; 1 papers
- TMEM94 (transmembrane protein 94): score 0.40; GENOMICS_ENGLAND; 1 papers
- PIBF1 (progesterone immunomodulatory binding factor 1): score 0.40; GENOMICS_ENGLAND; 1 papers
- ZBTB18 (zinc finger and BTB domain containing 18): score 0.40; GENOMICS_ENGLAND; 1 papers
- AP4S1 (adaptor related protein complex 4 subunit sigma 1): score 0.40; GENOMICS_ENGLAND; 1 papers
- CNOT1 (CCR4-NOT transcription complex subunit 1): score 0.40; GENOMICS_ENGLAND; 1 papers
- SPART (spartin): score 0.40; GENOMICS_ENGLAND; 1 papers
- MAPK8IP3 (mitogen-activated protein kinase 8 interacting protein 3): score 0.40; GENOMICS_ENGLAND; 1 papers
- RHOBTB2 (Rho related BTB domain containing 2): score 0.40; GENOMICS_ENGLAND; 1 papers
- PACS2 (phosphofurin acidic cluster sorting protein 2): score 0.40; GENOMICS_ENGLAND; 1 papers
- SUZ12 (SUZ12 polycomb repressive complex 2 subunit): score 0.40; GENOMICS_ENGLAND; 1 papers
- PIGP (phosphatidylinositol glycan anchor biosynthesis class P): score 0.40; GENOMICS_ENGLAND; 1 papers
- GTPBP2 (GTP binding protein 2): score 0.40; GENOMICS_ENGLAND; 1 papers
- P4HTM (prolyl 4-hydroxylase, transmembrane): score 0.40; GENOMICS_ENGLAND; 2 papers
- TRIT1 (tRNA isopentenyltransferase 1): score 0.40; GENOMICS_ENGLAND; 1 papers
- PNPO (pyridoxamine 5'-phosphate oxidase): score 0.40; GENOMICS_ENGLAND; 1 papers
- VPS53 (VPS53 subunit of GARP complex): score 0.40; GENOMICS_ENGLAND; 1 papers
- TRMT1 (tRNA methyltransferase 1): score 0.40; GENOMICS_ENGLAND; 1 papers
- TRPM3 (transient receptor potential cation channel subfamily M member 3): score 0.40; GENOMICS_ENGLAND; 2 papers
- LNPK (lunapark, ER junction formation factor): score 0.40; GENOMICS_ENGLAND; 1 papers
- TRIM8 (tripartite motif containing 8): score 0.40; GENOMICS_ENGLAND; 1 papers
- PUS3 (pseudouridine synthase 3): score 0.40; GENOMICS_ENGLAND; 1 papers
- ALKBH8 (alkB homolog 8, tRNA methyltransferase): score 0.40; GENOMICS_ENGLAND; 1 papers
- TSEN15 (tRNA splicing endonuclease subunit 15): score 0.40; GENOMICS_ENGLAND; 1 papers
- TBC1D20 (TBC1 domain family member 20): score 0.40; GENOMICS_ENGLAND; 1 papers
- FCSK (fucose kinase): score 0.40; GENOMICS_ENGLAND; 1 papers
- STT3B (STT3 oligosaccharyltransferase complex catalytic subunit B): score 0.40; GENOMICS_ENGLAND; 1 papers
- PHACTR1 (phosphatase and actin regulator 1): score 0.40; GENOMICS_ENGLAND; 2 papers
- AGO1 (argonaute RISC component 1): score 0.32; GENOMICS_ENGLAND; 1 papers
- NBAS (NBAS subunit of NRZ tethering complex): score 0.32; GENOMICS_ENGLAND; 1 papers
- ZNF462 (zinc finger protein 462): score 0.32; GENOMICS_ENGLAND; 1 papers
- NTNG2 (netrin G2): score 0.32; GENOMICS_ENGLAND; 1 papers
- GABRA2 (gamma-aminobutyric acid type A receptor subunit alpha2): score 0.31; GENOMICS_ENGLAND; 1 papers
- GABRA5 (gamma-aminobutyric acid type A receptor subunit alpha5): score 0.31; GENOMICS_ENGLAND; 1 papers
- GLRA1 (glycine receptor alpha 1): score 0.31; GENOMICS_ENGLAND; 2 papers
- MN1 (MN1 proto-oncogene, transcriptional regulator): score 0.31; GENOMICS_ENGLAND; 1 papers
- ODC1 (ornithine decarboxylase 1): score 0.31; GENOMICS_ENGLAND; 1 papers
- POLR2A (RNA polymerase II subunit A): score 0.31; GENOMICS_ENGLAND; 1 papers
- PCYT2 (phosphate cytidylyltransferase 2, ethanolamine): score 0.31; GENOMICS_ENGLAND; 2 papers
- RALA (RAS like proto-oncogene A): score 0.31; GENOMICS_ENGLAND; 1 papers
- SMARCD1 (SWI/SNF related BAF chromatin remodeling complex subunit D1): score 0.31; GENOMICS_ENGLAND; 1 papers
- SUPT16H (SPT16 homolog, facilitates chromatin remodeling subunit): score 0.31; GENOMICS_ENGLAND; 1 papers
- RNF13 (ring finger protein 13): score 0.31; GENOMICS_ENGLAND; 1 papers
- DLL1 (delta like canonical Notch ligand 1): score 0.31; GENOMICS_ENGLAND; 1 papers
- KDM3B (lysine demethylase 3B): score 0.31; GENOMICS_ENGLAND; 1 papers
- OXR1 (oxidation resistance 1): score 0.31; GENOMICS_ENGLAND; 0 papers
- SNX27 (sorting nexin 27): score 0.31; GENOMICS_ENGLAND; 1 papers
- ACTL6A (actin like 6A): score 0.30; GENOMICS_ENGLAND; 1 papers
- AP1B1 (adaptor related protein complex 1 subunit beta 1): score 0.30; GENOMICS_ENGLAND; 1 papers
- NUDT2 (nudix hydrolase 2): score 0.30; GENOMICS_ENGLAND; 1 papers
- CACNA1E (calcium voltage-gated channel subunit alpha1 E): score 0.30; GENOMICS_ENGLAND; 1 papers
- CDH2 (cadherin 2): score 0.30; GENOMICS_ENGLAND; 1 papers
- CDK8 (cyclin dependent kinase 8): score 0.30; GENOMICS_ENGLAND; 1 papers
- AP2M1 (adaptor related protein complex 2 subunit mu 1): score 0.30; GENOMICS_ENGLAND; 1 papers
- CTNNA2 (catenin alpha 2): score 0.30; GENOMICS_ENGLAND; 1 papers
- DDX6 (DEAD-box helicase 6): score 0.30; GENOMICS_ENGLAND; 1 papers
- GOT2 (glutamic-oxaloacetic transaminase 2): score 0.30; GENOMICS_ENGLAND; 1 papers
- HK1 (hexokinase 1): score 0.30; GENOMICS_ENGLAND; 1 papers
- LSS (lanosterol synthase): score 0.30; GENOMICS_ENGLAND; 1 papers
- MAB21L1 (mab-21 like 1): score 0.30; GENOMICS_ENGLAND; 1 papers
- NFIB (nuclear factor I B): score 0.30; GENOMICS_ENGLAND; 1 papers
- NSF (N-ethylmaleimide sensitive factor, vesicle fusing ATPase): score 0.30; GENOMICS_ENGLAND; 1 papers
- POU3F3 (POU class 3 homeobox 3): score 0.30; GENOMICS_ENGLAND; 1 papers
- VAMP2 (vesicle associated membrane protein 2): score 0.30; GENOMICS_ENGLAND; 1 papers
- UGP2 (UDP-glucose pyrophosphorylase 2): score 0.30; GENOMICS_ENGLAND; 1 papers
- CSDE1 (cold shock domain containing E1): score 0.30; GENOMICS_ENGLAND; 1 papers
- RAB11A (RAB11A, member RAS oncogene family): score 0.30; GENOMICS_ENGLAND; 1 papers
- SLC5A6 (solute carrier family 5 member 6): score 0.30; GENOMICS_ENGLAND; 2 papers
- GTF3C3 (general transcription factor IIIC subunit 3): score 0.30; GENOMICS_ENGLAND; 1 papers
- PIGB (phosphatidylinositol glycan anchor biosynthesis class B): score 0.30; GENOMICS_ENGLAND; 1 papers
- PUM1 (pumilio RNA binding family member 1): score 0.30; GENOMICS_ENGLAND; 1 papers
- IQSEC1 (IQ motif and Sec7 domain ArfGEF 1): score 0.30; GENOMICS_ENGLAND; 1 papers
- HNRNPR (heterogeneous nuclear ribonucleoprotein R): score 0.30; GENOMICS_ENGLAND; 1 papers
- WDR37 (WD repeat domain 37): score 0.30; GENOMICS_ENGLAND; 1 papers
- FBXW11 (F-box and WD repeat domain containing 11): score 0.30; GENOMICS_ENGLAND; 1 papers
- TKFC (triokinase and FMN cyclase): score 0.30; GENOMICS_ENGLAND; 1 papers
- INTS1 (integrator complex subunit 1): score 0.30; GENOMICS_ENGLAND; 1 papers
- NBEA (neurobeachin): score 0.30; GENOMICS_ENGLAND; 1 papers
- TMX2 (thioredoxin related transmembrane protein 2): score 0.30; GENOMICS_ENGLAND; 1 papers
- TRAPPC12 (trafficking protein particle complex subunit 12): score 0.30; GENOMICS_ENGLAND; 1 papers
- CCDC47 (coiled-coil domain containing 47): score 0.30; GENOMICS_ENGLAND; 1 papers
- PRR12 (proline rich 12): score 0.30; GENOMICS_ENGLAND; 1 papers
- TAOK1 (TAO kinase 1): score 0.30; GENOMICS_ENGLAND; 1 papers
- FHIP2A (FHF complex subunit HOOK interacting protein 2A): score 0.30; GENOMICS_ENGLAND; 1 papers
- ZNF335 (zinc finger protein 335): score 0.30; GENOMICS_ENGLAND; 1 papers
- NKAP (NFKB activating protein): score 0.30; GENOMICS_ENGLAND; 1 papers
- KAT8 (lysine acetyltransferase 8): score 0.30; GENOMICS_ENGLAND; 1 papers
- PNPT1 (polyribonucleotide nucleotidyltransferase 1): score 0.30; GENOMICS_ENGLAND; 1 papers
- PIGU (phosphatidylinositol glycan anchor biosynthesis class U): score 0.30; GENOMICS_ENGLAND; 1 papers
- LGI4 (leucine rich repeat LGI family member 4): score 0.30; GENOMICS_ENGLAND; 1 papers
- SCAMP5 (secretory carrier membrane protein 5): score 0.30; GENOMICS_ENGLAND; 1 papers
- TET3 (tet methylcytosine dioxygenase 3): score 0.30; GENOMICS_ENGLAND; 0 papers

Disease: Global developmental delay
UMLS: C0557874
